Organism: Bos taurus
Source: Gene Ontology annotations
Aspect: biological process
Evidence codes: IEA electronic annotation; ISS sequence or structural similarity

Genes annotated directly (3):
- IGF1 (insulin like growth factor 1): involved in, IEA
- NR1D1 (nuclear receptor subfamily 1 group D member 1): involved in, ISS
- TREM2 (triggering receptor expressed on myeloid cells 2): involved in, IEA

Further genes annotated to more specific terms (2):
GRN LDLR

GO term: negative regulation of neuroinflammatory response
Any process that stops, prevents or reduces the frequency, rate or extent of neuroinflammatory response.
Identifier: GO:0150079
Parent terms: is a negative regulation of inflammatory response; is a regulation of neuroinflammatory response
Regulates: negatively regulates neuroinflammatory response
Child terms with annotated genes: negative regulation of astrocyte activation (2); negative regulation of microglial cell activation (3)
